Organism: Homo sapiens
Source: Harmonizome dataset HMDB Metabolites of Enzymes
Set type: metabolite
Association: protein-metabolite associations by manual literature curation
Measurement: association by literature curation

Genes (34):
- APOA1 (apolipoprotein A1)
- APOA4 (apolipoprotein A4)
- APOA5 (apolipoprotein A5)
- APOB (apolipoprotein B)
- APOC3 (apolipoprotein C3)
- APOE (apolipoprotein E)
- CD36 (CD36 molecule (CD36 blood group))
- CEL (carboxyl ester lipase)
- CES1 (carboxylesterase 1)
- CETP (cholesteryl ester transfer protein)
- CPT1A (carnitine palmitoyltransferase 1A)
- CPT1B (carnitine palmitoyltransferase 1B)
- CPT2 (carnitine palmitoyltransferase 2)
- DGAT1 (diacylglycerol O-acyltransferase 1)
- DGAT2 (diacylglycerol O-acyltransferase 2)
- LIPA (lipase A, lysosomal acid type)
- LIPC (lipase C, hepatic type)
- LIPE (lipase E, hormone sensitive type)
- LIPF (lipase F, gastric type)
- LIPG (lipase G, endothelial type)
- LPL (lipoprotein lipase)
- MGLL (monoglyceride lipase)
- MOGAT1 (monoacylglycerol O-acyltransferase 1)
- MOGAT2 (monoacylglycerol O-acyltransferase 2)
- MOGAT3 (monoacylglycerol O-acyltransferase 3)
- MTTP (microsomal triglyceride transfer protein)
- P4HB (prolyl 4-hydroxylase subunit beta)
- PLB1 (phospholipase B1)
- PNLIP (pancreatic lipase)
- PNLIPRP1 (pancreatic lipase related protein 1)
- PNLIPRP2 (pancreatic lipase related protein 2 (gene/pseudogene))
- PNPLA3 (patatin like domain 3, 1-acylglycerol-3-phosphate O-acyltransferase)
- PNPLA4 (patatin like domain 4, phospholipase and triacylglycerol lipase)
- SLC27A1 (solute carrier family 27 member 1)

Gene set: TG(20:3(5Z,8Z,11Z)/18:1(11Z)/18:4(6Z,9Z,12Z,15Z))
Link: http://www.hmdb.ca/metabolites/HMDB51043
